Organism: Rattus norvegicus
Source: Gene Ontology annotations
Aspect: biological process
Evidence codes: IDA direct assay; ISO sequence orthology

Genes annotated directly (2):
- App (amyloid beta precursor protein): involved in, ISO
- Hnrnpm (heterogeneous nuclear ribonucleoprotein M): involved in, IDA PMID:11406629

GO term: positive regulation of protein import
Any process that activates or increases the frequency, rate or extent of protein import.
Identifier: GO:1904591
Synonyms: positive regulation of protein uptake; up regulation of protein import; up regulation of protein uptake; up-regulation of protein import; up-regulation of protein uptake; upregulation of protein import
Parent terms: is a positive regulation of protein transport; is a regulation of protein import
Regulates: positively regulates protein import
